# negative regulation of ubiquitin-dependent protein catabolic process

Organism: Canis lupus familiaris
Source: Gene Ontology annotations
Aspect: biological process
Evidence codes: IBA biological aspect of ancestor; IEA electronic annotation

Any process that stops, prevents, or reduces the frequency, rate or extent of ubiquitin-dependent protein catabolic process.

Genes annotated directly (2):
- DMWD (DM1 locus, WD repeat containing): involved in, IBA
- WDR20 (WD repeat domain 20): involved in, IBA

Genes annotated directly: involved in, IEA (6):
- PSEN1 (presenilin 1)
- PRMT6 (protein arginine methyltransferase 6)
- SGTA (small glutamine rich tetratricopeptide repeat co-chaperone alpha)
- RPL23 (ribosomal protein L23)
- USP5 (ubiquitin specific peptidase 5)
- HIPK2 (homeodomain interacting protein kinase 2)

Further genes annotated to more specific terms (21):
CBX4, PHF20L1, EIF3H, FHIT, NOP53, N4BP1, DDRGK1, OGT, USP38, CCAR2, BAG5, HFE, STYX, FBXO32, CAMLG, BAG6, KLHL40, UBXN1, TTC36, KAT2A, STK33

Identifier: GO:2000059
Parent terms: is a negative regulation of protein catabolic process; is a regulation of ubiquitin-dependent protein catabolic process
Regulates: negatively regulates ubiquitin-dependent protein catabolic process
Child terms with annotated genes: negative regulation of proteasomal ubiquitin-dependent protein catabolic process (22)
